Organism: Rattus norvegicus
Source: Rat Genome Database disease ontology annotations
Evidence codes: ISO sequence orthology

Genes annotated directly (1):
- Agl (amylo-alpha-1,6-glucosidase and 4-alpha-glucanotransferase): ISO from ClinVar

Disease: Glycogen Storage Disease IIIC
Identifier: DOID:9002814
Synonyms: GSD IIIC
Parent terms: is a glycogen storage disease III
